# abnormal interventricular septum muscular part morphology

Organism: Mus musculus (genes given as human orthologs)
Source: Harmonizome dataset MPO Gene-Phenotype Associations
Set type: phenotype
Association: gene-phenotype associations from phenotyping studies of knockout mice
Measurement: association by various assays depending on phenotype

any structural anomaly of the muscular portion of the wall between the two lower chambers of the heart (Mammalian Phenotype Ontology, MP_0010498)

Genes (32):
FGFR2, CCDC39, FBLN1, LRP2, SMARCA4, ADAMTS6, CFC1, FGF19, DNAH11, FGFRL1, DNAAF4, CC2D2A, TBX5, TGFBR3, HEY2, SALL4, BMPR2, TRIP11, BAZ1B, MEGF8, XIRP2, HECTD1, CALR, DNM2, SMAD6,
PAX3, RXRA, CXCR4, PLAGL1, SUFU, NOS3, ODAD2

Link: http://www.informatics.jax.org/searches/Phat.cgi?id=MP:0010498
